Gene set: PDE11A
Species: Homo sapiens
Database: Harmonizome dataset Pathway Commons Protein-Protein Interactions
Description: phosphodiesterase 11A. The 3',5'-cyclic nucleotides cAMP and cGMP function as second messengers in a wide variety of signal transduction pathways. 3',5'-cyclic nucleotide phosphodiesterases (PDEs) catalyze the hydrolysis of cAMP and cGMP to the corresponding 5'-monophosphates and provide a mechanism to downregulate cAMP and cGMP signaling. This gene encodes a member of the PDE protein superfamily. Mutations in this gene are a cause of Cushing disease and adrenocortical hyperplasia. Multiple transcript variants encoding different isoforms have been found for this gene. [provided by RefSeq, Jul 2008] (NCBI Entrez Gene Database, 50940)
Link: http://www.ncbi.nlm.nih.gov/gene/50940
Set type: interacting protein
Association: protein-protein associations from low-throughput or high-throughput protein-protein interaction data
Measurement: association by data aggregation

Genes (3):
- PRKACA (protein kinase cAMP-activated catalytic subunit alpha)
- PPAT (phosphoribosyl pyrophosphate amidotransferase)
- HNF4A (hepatocyte nuclear factor 4 alpha)
